UDP-N-acetylglucosamine-dolichyl-phosphate N-acetylglucosaminephosphotransferase activity
Saccharomyces cerevisiae S288C, Gene Ontology annotations

Catalysis of the reaction: UDP-N-acetyl-D-glucosamine + dolichyl phosphate = UMP + N-acetyl-D-glucosaminyl-diphosphodolichol.

Identifier: GO:0003975
Synonyms: UDP-N-acetylglucosamine-dolichyl-phosphate N-acetylglucosamine-1-phosphate transferase activity
Parent terms: is a phosphotransferase activity, for other substituted phosphate groups
Aspect: molecular function
Evidence codes: IBA biological aspect of ancestor; IEA electronic annotation; IMP mutant phenotype; RCA reviewed computational analysis

Genes annotated directly (1):
- ALG7 (UDP-N-acetylglucosamine--dolichyl-phosphate N-acetylglucosaminephosphotransferase): enables, IMP PMID:6096695; IEA; IBA; RCA (part of dolichol-linked oligosaccharide biosynthetic process; occurs in cytosol; has input dolichyl phosphate; has input UDP-N-acetyl-alpha-D-glucosamine(2-); has output N-acetyl-D-glucosaminyldiphosphodolichol)
